FASTKD3
Homo sapiens, Harmonizome dataset Pathway Commons Protein-Protein Interactions

FAST kinase domains 3. This gene encodes a member of a small family of Fas-activated serine/threonine kinase domain (FASTKD) containing proteins that share an amino terminal mitochondrial targeting domain and multiple carboxy terminal FAST domains as well as a putative RNA-binding RAP domain. The members of this family are ubiquitously expressed and are generally most abundant in mitochondria-enriched tissues such as heart, skeletal muscle and brown-adipose tissue. Some members of this protein family may play a role in apoptosis. The protein encoded by this gene interacts with components of the mitochondrial respiratory and translation networks. A pseudogene of this gene is also present on chromosome 5. Alternative splicing results in multiple transcript variants. [provided by RefSeq, Jan 2013] (NCBI Entrez Gene Database, 79072)

Link: http://www.ncbi.nlm.nih.gov/gene/79072
Set type: interacting protein
Association: protein-protein associations from low-throughput or high-throughput protein-protein interaction data
Measurement: association by data aggregation

Genes (1):
- VHL (von Hippel-Lindau tumor suppressor)
